Human bocavirus 3 NS1
Homo sapiens, Enrichr library Virus-Host PPI P-HIPSTer 2020

Set type: human proteins that interact, or are predicted to interact, with a virus or viral protein
Resource: http://phipster.org/

Genes (17):
STAT1 SFN SRC BRCA1 TERF2 ATM ITGA4 GRB2 YWHAQ YWHAE TERF1 YWHAG YWHAZ VCP ESR1 YWHAB YWHAH
